# PD-L1 expression and PD-1 checkpoint pathway in cancer

Organism: Homo sapiens
Source: miEAA, KEGG mature

microRNAs (1324):
hsa-miR-4300, hsa-miR-155-3p, hsa-miR-4695-3p, hsa-miR-3622a-3p, hsa-miR-3192-5p, hsa-miR-6831-5p, hsa-miR-4441, hsa-miR-1268b, hsa-miR-548c-5p, hsa-miR-568, hsa-miR-1292-3p, hsa-miR-503-5p, hsa-miR-6886-5p, hsa-miR-5588-3p, hsa-miR-193a-5p, hsa-miR-6791-5p, hsa-miR-7113-5p, hsa-miR-26a-2-3p, hsa-miR-3180-5p, hsa-miR-3689d, hsa-miR-18a-3p, hsa-miR-483-5p, hsa-miR-6787-3p, hsa-miR-192-5p, hsa-miR-1304-3p,
hsa-miR-500b-3p, hsa-miR-1260a, hsa-miR-200b-3p, hsa-miR-660-3p, hsa-miR-381-3p, hsa-miR-4782-5p, hsa-miR-4723-3p, hsa-miR-523-5p, hsa-miR-548ai, hsa-miR-98-5p, hsa-miR-20a-3p, hsa-miR-4480, hsa-miR-361-3p, hsa-miR-584-5p, hsa-miR-6742-3p, hsa-miR-4472, hsa-miR-6516-3p, hsa-miR-3198, hsa-miR-4436a, hsa-miR-4438, hsa-miR-3155b, hsa-miR-500a-5p, hsa-miR-7109-3p, hsa-miR-6814-5p, hsa-miR-18b-5p,
hsa-miR-5088-3p, hsa-miR-4640-5p, hsa-miR-330-5p, hsa-miR-4677-3p, hsa-miR-138-1-3p, hsa-miR-6798-5p, hsa-miR-3151-5p, hsa-miR-1912-3p, hsa-miR-526b-3p, hsa-miR-5571-3p, hsa-miR-6770-5p, hsa-miR-1207-3p, hsa-miR-3667-3p, hsa-miR-92a-3p, hsa-miR-518d-5p, hsa-miR-3922-5p, hsa-miR-6724-5p, hsa-miR-7113-3p, hsa-miR-6846-3p, hsa-miR-570-3p, hsa-miR-6873-3p, hsa-miR-6783-3p, hsa-miR-6820-3p, hsa-miR-4755-5p, hsa-miR-618,
hsa-miR-718, hsa-miR-512-3p, hsa-miR-6786-5p, hsa-miR-4287, hsa-miR-761, hsa-miR-6773-5p, hsa-miR-378h, hsa-miR-363-5p, hsa-miR-509-5p, hsa-miR-4804-3p, hsa-miR-133b, hsa-miR-8081, hsa-miR-450a-5p, hsa-miR-708-5p, hsa-miR-6845-5p, hsa-miR-199b-5p, hsa-miR-182-5p, hsa-miR-494-5p, hsa-miR-126-3p, hsa-miR-5696, hsa-miR-4430, hsa-miR-1273c, hsa-miR-449a, hsa-miR-5699-5p, hsa-miR-338-5p,
hsa-miR-504-5p, hsa-miR-374b-5p, hsa-miR-4675, hsa-miR-3134, hsa-miR-1298-5p, hsa-miR-5582-3p, hsa-miR-6830-5p, hsa-miR-4454, hsa-miR-1184, hsa-miR-4722-5p, hsa-miR-578, hsa-miR-3123, hsa-miR-4282, hsa-miR-361-5p, hsa-miR-21-5p, hsa-miR-3622b-3p, hsa-miR-875-5p, hsa-miR-3924, hsa-miR-4277, hsa-miR-6134, hsa-miR-1324, hsa-miR-323b-3p, hsa-miR-4660, hsa-miR-6759-3p, hsa-miR-519a-5p,
hsa-miR-642a-5p, hsa-miR-4320, hsa-miR-4270, hsa-miR-548au-5p, hsa-miR-6831-3p, hsa-miR-6806-5p, hsa-miR-548ah-5p, hsa-miR-369-3p, hsa-miR-519a-3p, hsa-miR-338-3p, hsa-miR-4715-3p, hsa-miR-4325, hsa-miR-5591-3p, hsa-miR-3150b-3p, hsa-miR-4781-5p, hsa-miR-6720-5p, hsa-miR-4774-3p, hsa-miR-4714-3p, hsa-miR-6813-5p, hsa-miR-1284, hsa-miR-6508-5p, hsa-miR-4695-5p, hsa-miR-4254, hsa-miR-6736-3p, hsa-miR-181b-3p,
hsa-miR-34c-5p, hsa-miR-6859-5p, hsa-miR-3977, hsa-miR-378c, hsa-miR-8055, hsa-miR-3161, hsa-miR-6745, hsa-miR-548h-3p, hsa-miR-4801, hsa-miR-7703, hsa-miR-143-5p, hsa-miR-320a-3p, hsa-miR-106b-5p, hsa-miR-374c-5p, hsa-miR-1323, hsa-miR-519b-5p, hsa-miR-544b, hsa-miR-1225-3p, hsa-miR-25-5p, hsa-miR-595, hsa-miR-2861, hsa-miR-6853-5p, hsa-miR-3652, hsa-miR-6891-3p, hsa-miR-377-3p,
hsa-miR-3074-3p, hsa-miR-1247-3p, hsa-miR-4447, hsa-miR-4742-3p, hsa-miR-183-5p, hsa-miR-548av-5p, hsa-miR-4294, hsa-miR-3137, hsa-miR-6816-3p, hsa-miR-6804-5p, hsa-miR-4731-3p, hsa-let-7c-5p, hsa-miR-365b-5p, hsa-miR-4481, hsa-miR-892b, hsa-miR-4793-5p, hsa-miR-3119, hsa-miR-616-5p, hsa-miR-658, hsa-miR-1202, hsa-miR-4646-5p, hsa-miR-4314, hsa-miR-4784, hsa-miR-3671, hsa-miR-625-3p,
hsa-miR-6868-3p, hsa-miR-138-5p, hsa-miR-4652-3p, hsa-miR-6756-3p, hsa-miR-33a-5p, hsa-miR-1261, hsa-miR-4775, hsa-miR-3139, hsa-miR-3155a, hsa-miR-6856-5p, hsa-miR-4645-3p, hsa-miR-5010-5p, hsa-miR-302b-3p, hsa-miR-493-5p, hsa-miR-376a-3p, hsa-miR-4524a-3p, hsa-miR-4291, hsa-miR-513c-3p, hsa-miR-1260b, hsa-miR-5197-5p, hsa-miR-652-5p, hsa-miR-6887-5p, hsa-miR-7843-3p, hsa-miR-548y, hsa-miR-654-5p,
hsa-miR-4758-3p, hsa-miR-3689a-3p, hsa-miR-2392, hsa-miR-550b-2-5p, hsa-miR-542-5p, hsa-miR-887-3p, hsa-miR-135b-5p, hsa-miR-301b-3p, hsa-miR-487a-3p, hsa-miR-3154, hsa-miR-378f, hsa-miR-4726-3p, hsa-miR-6746-5p, hsa-miR-4689, hsa-miR-206, hsa-miR-4692, hsa-miR-574-3p, hsa-miR-486-3p, hsa-miR-484, hsa-miR-622, hsa-miR-92a-1-5p, hsa-miR-548k, hsa-miR-6513-5p, hsa-miR-569, hsa-miR-1208,
hsa-miR-6788-5p, hsa-miR-6721-5p, hsa-miR-130a-5p, hsa-miR-6516-5p, hsa-miR-202-5p, hsa-miR-3149, hsa-miR-4790-3p, hsa-miR-302d-3p, hsa-miR-103a-2-5p, hsa-miR-6832-3p, hsa-miR-760, hsa-miR-3909, hsa-miR-5586-5p, hsa-miR-552-5p, hsa-miR-129-5p, hsa-miR-638, hsa-miR-3616-5p, hsa-miR-650, hsa-miR-488-5p, hsa-miR-6862-5p, hsa-miR-367-3p, hsa-miR-6885-3p, hsa-miR-519e-5p, hsa-miR-4738-3p, hsa-miR-6799-5p,
hsa-miR-498-5p, hsa-miR-514b-3p, hsa-miR-548ag, hsa-miR-7847-3p, hsa-miR-149-3p, hsa-miR-6726-5p, hsa-miR-6503-3p, hsa-miR-301a-3p, hsa-miR-548h-5p, hsa-miR-4731-5p, hsa-miR-5685, hsa-miR-7156-3p, hsa-miR-3916, hsa-miR-5698, hsa-miR-215-3p, hsa-miR-6504-3p, hsa-miR-193a-3p, hsa-miR-492, hsa-miR-922, hsa-miR-132-3p, hsa-miR-186-3p, hsa-miR-548g-3p, hsa-miR-1910-3p, hsa-miR-4685-3p, hsa-miR-329-3p,
hsa-miR-378b, hsa-miR-4691-5p, hsa-miR-646, hsa-miR-759, hsa-miR-5583-3p, hsa-miR-548aa, hsa-miR-877-3p, hsa-miR-6873-5p, hsa-miR-3158-5p, hsa-miR-3927-5p, hsa-miR-3170, hsa-miR-4693-5p, hsa-miR-5006-3p, hsa-miR-130a-3p, hsa-miR-4728-5p, hsa-miR-6769b-3p, hsa-miR-5190, hsa-miR-4643, hsa-miR-4639-3p, hsa-miR-545-3p, hsa-miR-455-3p, hsa-miR-6833-5p, hsa-miR-142-3p, hsa-miR-378d, hsa-miR-4735-3p,
hsa-miR-4499, hsa-miR-4309, hsa-miR-6875-3p, hsa-miR-1271-3p, hsa-miR-3121-3p, hsa-miR-939-5p, hsa-miR-6769a-3p, hsa-miR-642a-3p, hsa-miR-4306, hsa-miR-518c-5p, hsa-miR-4797-5p, hsa-miR-7975, hsa-miR-6792-5p, hsa-miR-6858-5p, hsa-miR-212-3p, hsa-miR-2276-5p, hsa-miR-6866-5p, hsa-miR-548a-5p, hsa-miR-626, hsa-miR-5189-3p, hsa-miR-410-5p, hsa-miR-623, hsa-miR-4483, hsa-miR-1249-5p, hsa-miR-8084,
hsa-miR-4713-3p, hsa-miR-4768-5p, hsa-miR-6128, hsa-miR-1255a, hsa-miR-4647, hsa-miR-34b-5p, hsa-miR-99a-5p, hsa-miR-30d-3p, hsa-miR-153-5p, hsa-miR-6499-3p, hsa-miR-103a-3p, hsa-miR-4435, hsa-miR-573, hsa-miR-1181, hsa-miR-6743-5p, hsa-miR-6812-3p, hsa-miR-6808-3p, hsa-miR-8056, hsa-miR-4649-3p, hsa-miR-5581-5p, hsa-miR-548aj-3p, hsa-miR-1299, hsa-miR-548s, hsa-miR-3919, hsa-miR-5089-5p,
hsa-miR-940, hsa-miR-4279, hsa-miR-6821-3p, hsa-miR-18a-5p, hsa-miR-4503, hsa-miR-26a-5p, hsa-miR-1253, hsa-miR-4789-3p, hsa-miR-149-5p, hsa-miR-154-5p, hsa-miR-6824-3p, hsa-miR-1185-5p, hsa-miR-6758-3p, hsa-miR-491-5p, hsa-miR-567, hsa-miR-520a-3p, hsa-miR-125a-3p, hsa-miR-3183, hsa-miR-518a-5p, hsa-miR-4464, hsa-miR-23b-3p, hsa-miR-6081, hsa-miR-668-3p, hsa-miR-8485, hsa-miR-210-3p,
hsa-miR-1343-3p, hsa-miR-4284, hsa-miR-5000-5p, hsa-miR-410-3p, hsa-miR-6780a-5p, hsa-miR-194-5p, hsa-miR-146a-5p, hsa-miR-5703, hsa-miR-375-3p, hsa-miR-8085, hsa-miR-6773-3p, hsa-miR-764, hsa-miR-6792-3p, hsa-miR-328-5p, hsa-miR-589-3p, hsa-miR-515-5p, hsa-miR-1283, hsa-miR-3127-3p, hsa-miR-6077, hsa-miR-150-5p, hsa-miR-21-3p, hsa-miR-548am-3p, hsa-miR-501-5p, hsa-miR-20b-5p, hsa-miR-145-5p,
hsa-miR-770-5p, hsa-miR-6770-3p, hsa-miR-548ay-5p, hsa-miR-6859-3p, hsa-miR-4693-3p, hsa-miR-30a-3p, hsa-miR-148a-3p, hsa-miR-6506-5p, hsa-miR-3163, hsa-miR-6849-3p, hsa-miR-1185-2-3p, hsa-miR-135a-5p, hsa-miR-324-5p, hsa-miR-16-5p, hsa-miR-2278, hsa-miR-223-5p, hsa-miR-619-5p, hsa-miR-891a-3p, hsa-miR-30b-3p, hsa-miR-632, hsa-miR-6837-5p, hsa-miR-154-3p, hsa-miR-3605-5p, hsa-miR-4319, hsa-miR-6749-3p,
hsa-miR-6508-3p, hsa-miR-6510-5p, hsa-miR-550a-5p, hsa-miR-548l, hsa-miR-3650, hsa-miR-664b-3p, hsa-miR-2052, hsa-miR-6760-5p, hsa-miR-4684-5p, hsa-miR-1267, hsa-miR-519d-3p, hsa-miR-580-3p, hsa-miR-494-3p, hsa-let-7b-5p, hsa-miR-7856-5p, hsa-miR-766-5p, hsa-miR-450a-2-3p, hsa-miR-516b-5p, hsa-miR-19a-3p, hsa-miR-340-5p, hsa-miR-593-3p, hsa-miR-1244, hsa-miR-6765-3p, hsa-miR-101-5p, hsa-miR-3128,
hsa-miR-6818-5p, hsa-miR-6883-5p, hsa-miR-4662b, hsa-miR-653-5p, hsa-miR-1236-3p, hsa-miR-449b-3p, hsa-miR-141-3p, hsa-miR-656-3p, hsa-miR-107, hsa-miR-548as-5p, hsa-miR-329-5p, hsa-miR-7107-5p, hsa-miR-224-5p, hsa-miR-106a-3p, hsa-let-7a-5p, hsa-miR-633, hsa-miR-4666a-5p, hsa-miR-1205, hsa-miR-6826-5p, hsa-miR-6884-5p, hsa-miR-6514-5p, hsa-miR-1233-3p, hsa-miR-4761-5p, hsa-miR-6809-3p, hsa-miR-7-1-3p,
hsa-miR-151a-5p, hsa-miR-1272, hsa-miR-6854-3p, hsa-miR-564, hsa-miR-140-5p, hsa-miR-6791-3p, hsa-miR-376a-5p, hsa-miR-188-3p, hsa-miR-7854-3p, hsa-miR-5591-5p, hsa-miR-3614-3p, hsa-miR-4791, hsa-miR-190b-5p, hsa-miR-3619-5p, hsa-miR-570-5p, hsa-miR-7973, hsa-miR-190a-3p, hsa-miR-490-5p, hsa-miR-128-3p, hsa-miR-466, hsa-miR-6715b-3p, hsa-miR-3691-3p, hsa-miR-551b-5p, hsa-miR-152-5p, hsa-miR-6895-3p,
hsa-miR-495-3p, hsa-miR-5196-3p, hsa-miR-133a-3p, hsa-miR-4781-3p, hsa-miR-6507-5p, hsa-miR-1296-3p, hsa-miR-33a-3p, hsa-miR-944, hsa-miR-216b-3p, hsa-miR-4635, hsa-miR-587, hsa-miR-187-5p, hsa-miR-548n, hsa-miR-4534, hsa-miR-520c-3p, hsa-miR-4786-3p, hsa-miR-378a-3p, hsa-miR-5006-5p, hsa-miR-4726-5p, hsa-miR-4680-5p, hsa-miR-3202, hsa-miR-4786-5p, hsa-miR-199a-5p, hsa-miR-937-5p, hsa-miR-1293,
hsa-miR-6777-3p, hsa-miR-1827, hsa-miR-4470, hsa-miR-2114-5p, hsa-miR-3929, hsa-miR-3064-3p, hsa-miR-1321, hsa-miR-603, hsa-miR-3692-5p, hsa-miR-372-5p, hsa-miR-4490, hsa-miR-877-5p, hsa-miR-744-5p, hsa-miR-99b-5p, hsa-miR-3162-5p, hsa-miR-4487, hsa-miR-196b-5p, hsa-miR-34a-5p, hsa-miR-552-3p, hsa-miR-5587-5p, hsa-miR-8054, hsa-miR-5706, hsa-miR-5585-3p, hsa-miR-6511a-5p, hsa-miR-4653-3p,
hsa-miR-548u, hsa-miR-4512, hsa-miR-655-3p, hsa-miR-548j-5p, hsa-miR-6878-5p, hsa-miR-548t-3p, hsa-miR-5007-5p, hsa-miR-1182, hsa-miR-197-3p, hsa-miR-518e-5p, hsa-miR-525-5p, hsa-miR-23a-5p, hsa-miR-4701-5p, hsa-miR-3144-3p, hsa-miR-612, hsa-miR-4496, hsa-miR-4524a-5p, hsa-miR-409-3p, hsa-miR-4725-3p, hsa-miR-4530, hsa-miR-382-5p, hsa-miR-7155-5p, hsa-miR-4510, hsa-miR-374a-3p, hsa-miR-4799-5p,
hsa-miR-302d-5p, hsa-miR-6781-3p, hsa-miR-4252, hsa-miR-143-3p, hsa-miR-500a-3p, hsa-miR-4743-3p, hsa-miR-920, hsa-miR-548i, hsa-let-7g-5p, hsa-miR-4662a-5p, hsa-miR-7158-5p, hsa-miR-4724-5p, hsa-miR-6756-5p, hsa-miR-383-3p, hsa-miR-181a-5p, hsa-miR-3934-5p, hsa-miR-6764-5p, hsa-miR-4748, hsa-miR-1227-5p, hsa-miR-3649, hsa-miR-1178-3p, hsa-miR-642b-3p, hsa-miR-7160-5p, hsa-miR-17-3p, hsa-miR-6785-5p,
hsa-miR-331-3p, hsa-miR-200c-5p, hsa-miR-4703-3p, hsa-miR-18b-3p, hsa-miR-373-5p, hsa-miR-7159-3p, hsa-miR-6870-3p, hsa-miR-302b-5p, hsa-miR-939-3p, hsa-miR-4733-3p, hsa-miR-454-3p, hsa-miR-4659b-3p, hsa-miR-499a-3p, hsa-miR-520b-3p, hsa-miR-6768-3p, hsa-miR-371b-3p, hsa-miR-4421, hsa-miR-3925-5p, hsa-miR-1234-3p, hsa-miR-6789-5p, hsa-miR-448, hsa-miR-6877-5p, hsa-miR-6894-5p, hsa-miR-550a-3p, hsa-miR-514a-3p,
hsa-miR-6740-5p, hsa-miR-548v, hsa-miR-2681-5p, hsa-miR-3920, hsa-miR-219b-3p, hsa-miR-324-3p, hsa-miR-520d-5p, hsa-miR-559, hsa-miR-942-5p, hsa-miR-335-3p, hsa-miR-377-5p, hsa-miR-19b-3p, hsa-miR-520g-3p, hsa-miR-326, hsa-miR-548x-3p, hsa-miR-526a-5p, hsa-miR-548b-5p, hsa-miR-92b-3p, hsa-miR-3160-5p, hsa-miR-5571-5p, hsa-miR-579-3p, hsa-miR-3674, hsa-miR-451b, hsa-miR-302c-5p, hsa-miR-889-5p,
hsa-miR-4720-3p, hsa-miR-128-2-5p, hsa-miR-3157-3p, hsa-miR-200a-3p, hsa-miR-6754-5p, hsa-miR-32-5p, hsa-miR-4482-5p, hsa-miR-6129, hsa-miR-6872-3p, hsa-miR-6891-5p, hsa-miR-1271-5p, hsa-miR-548ba, hsa-miR-7515, hsa-miR-558, hsa-miR-4795-5p, hsa-miR-4328, hsa-miR-93-3p, hsa-miR-6876-3p, hsa-miR-6501-5p, hsa-miR-4482-3p, hsa-miR-4770, hsa-miR-6888-5p, hsa-miR-3666, hsa-miR-6766-5p, hsa-miR-6818-3p,
hsa-miR-222-3p, hsa-miR-3672, hsa-miR-4756-5p, hsa-miR-1295b-5p, hsa-miR-1307-3p, hsa-miR-29a-5p, hsa-miR-216b-5p, hsa-miR-935, hsa-miR-6716-5p, hsa-miR-3187-3p, hsa-miR-101-3p, hsa-miR-873-5p, hsa-miR-122-5p, hsa-miR-378e, hsa-miR-92b-5p, hsa-miR-6890-3p, hsa-miR-582-5p, hsa-miR-3976, hsa-miR-769-5p, hsa-miR-655-5p, hsa-miR-4739, hsa-miR-5094, hsa-miR-3936, hsa-miR-3190-3p, hsa-miR-3606-3p,
hsa-miR-184, hsa-miR-3175, hsa-miR-199a-3p, hsa-miR-298, hsa-miR-4745-5p, hsa-miR-4768-3p, hsa-miR-520f-5p, hsa-miR-152-3p, hsa-miR-508-5p, hsa-miR-6860, hsa-miR-6088, hsa-miR-384, hsa-miR-4524b-3p, hsa-miR-541-3p, hsa-miR-2467-5p, hsa-miR-1268a, hsa-miR-518e-3p, hsa-miR-487b-3p, hsa-miR-6893-5p, hsa-miR-3927-3p, hsa-miR-6731-5p, hsa-miR-6871-3p, hsa-miR-7111-3p, hsa-miR-7158-3p, hsa-miR-4686,
hsa-miR-4690-3p, hsa-miR-3926, hsa-miR-4514, hsa-miR-548ah-3p, hsa-miR-1322, hsa-miR-6741-3p, hsa-miR-6755-5p, hsa-miR-9-3p, hsa-miR-4426, hsa-miR-30a-5p, hsa-miR-425-5p, hsa-miR-6763-3p, hsa-miR-4708-5p, hsa-miR-8068, hsa-miR-19b-1-5p, hsa-miR-4671-5p, hsa-miR-6728-3p, hsa-miR-7162-3p, hsa-miR-452-5p, hsa-miR-6852-3p, hsa-miR-148b-3p, hsa-miR-3189-5p, hsa-miR-486-5p, hsa-miR-185-3p, hsa-miR-301a-5p,
hsa-miR-1908-3p, hsa-miR-519c-5p, hsa-miR-5000-3p, hsa-miR-10a-3p, hsa-miR-885-3p, hsa-miR-4753-5p, hsa-miR-5581-3p, hsa-miR-193b-5p, hsa-miR-548c-3p, hsa-miR-548b-3p, hsa-miR-9-5p, hsa-miR-3173-3p, hsa-miR-3978, hsa-miR-296-3p, hsa-miR-6763-5p, hsa-miR-4537, hsa-miR-297, hsa-miR-136-5p, hsa-miR-4779, hsa-miR-125a-5p, hsa-miR-4772-5p, hsa-miR-3152-5p, hsa-miR-548am-5p, hsa-miR-6892-3p, hsa-miR-591,
hsa-miR-513a-5p, hsa-miR-3662, hsa-miR-671-5p, hsa-miR-362-5p, hsa-miR-520c-5p, hsa-miR-7151-5p, hsa-miR-601, hsa-miR-5787, hsa-miR-5692a, hsa-miR-1285-3p, hsa-miR-6734-3p, hsa-miR-6774-5p, hsa-miR-2682-3p, hsa-miR-7154-3p, hsa-miR-6086, hsa-miR-2682-5p, hsa-miR-4719, hsa-miR-1250-3p, hsa-miR-4796-3p, hsa-miR-4659a-3p, hsa-miR-4257, hsa-miR-605-5p, hsa-miR-6836-3p, hsa-miR-548o-3p, hsa-miR-30b-5p,
hsa-miR-380-5p, hsa-miR-302c-3p, hsa-miR-26a-1-3p, hsa-miR-20b-3p, hsa-miR-34a-3p, hsa-miR-4732-5p, hsa-miR-526b-5p, hsa-miR-148a-5p, hsa-miR-5586-3p, hsa-miR-218-1-3p, hsa-miR-4682, hsa-miR-1343-5p, hsa-miR-8052, hsa-miR-548j-3p, hsa-miR-4297, hsa-miR-411-5p, hsa-miR-19b-2-5p, hsa-miR-29b-1-5p, hsa-miR-151a-3p, hsa-miR-642b-5p, hsa-miR-607, hsa-miR-335-5p, hsa-miR-320b, hsa-miR-574-5p, hsa-miR-1289,
hsa-miR-367-5p, hsa-miR-6083, hsa-miR-4712-3p, hsa-miR-670-3p, hsa-miR-1470, hsa-miR-630, hsa-miR-663a, hsa-miR-4424, hsa-miR-4694-3p, hsa-miR-4688, hsa-miR-6127, hsa-miR-6829-3p, hsa-miR-520d-3p, hsa-miR-514a-5p, hsa-miR-4668-3p, hsa-miR-3678-5p, hsa-miR-4433a-3p, hsa-miR-8082, hsa-miR-6817-3p, hsa-miR-6753-3p, hsa-miR-4524b-5p, hsa-miR-1-5p, hsa-miR-6786-3p, hsa-miR-1825, hsa-miR-548w,
hsa-miR-4295, hsa-miR-519b-3p, hsa-miR-4478, hsa-miR-29a-3p, hsa-miR-216a-5p, hsa-miR-200c-3p, hsa-miR-6851-3p, hsa-miR-4638-5p, hsa-miR-1303, hsa-miR-4456, hsa-let-7e-5p, hsa-miR-5683, hsa-miR-5587-3p, hsa-miR-3157-5p, hsa-miR-3122, hsa-miR-3612, hsa-miR-640, hsa-miR-4754, hsa-miR-155-5p, hsa-miR-339-5p, hsa-miR-4468, hsa-miR-4673, hsa-miR-513a-3p, hsa-miR-7151-3p, hsa-miR-6793-3p,
hsa-miR-15a-5p, hsa-miR-138-2-3p, hsa-miR-576-3p, hsa-miR-3130-5p, hsa-miR-15b-5p, hsa-miR-4301, hsa-miR-8080, hsa-miR-1273h-5p, hsa-miR-6133, hsa-miR-744-3p, hsa-miR-6085, hsa-miR-548aq-3p, hsa-miR-382-3p, hsa-miR-542-3p, hsa-miR-548z, hsa-miR-548o-5p, hsa-miR-130b-3p, hsa-miR-3682-5p, hsa-miR-548ap-5p, hsa-miR-6757-3p, hsa-miR-1915-3p, hsa-miR-8067, hsa-miR-30c-5p, hsa-miR-6833-3p, hsa-miR-23a-3p,
hsa-miR-6789-3p, hsa-miR-6807-5p, hsa-miR-181d-5p, hsa-miR-5010-3p, hsa-miR-1-3p, hsa-miR-6762-5p, hsa-miR-1296-5p, hsa-miR-6855-5p, hsa-miR-4666b, hsa-miR-6838-5p, hsa-miR-6074, hsa-miR-7853-5p, hsa-miR-1237-3p, hsa-miR-3689c, hsa-miR-548az-5p, hsa-miR-3135b, hsa-miR-22-3p, hsa-miR-4783-5p, hsa-miR-6769b-5p, hsa-miR-134-5p, hsa-miR-3691-5p, hsa-miR-27b-3p, hsa-miR-4700-3p, hsa-miR-548e-5p, hsa-miR-433-3p,
hsa-miR-4275, hsa-miR-365b-3p, hsa-miR-708-3p, hsa-miR-374a-5p, hsa-miR-1255b-5p, hsa-miR-4755-3p, hsa-miR-1226-5p, hsa-miR-6779-5p, hsa-miR-8086, hsa-miR-518f-5p, hsa-miR-550a-3-5p, hsa-miR-4463, hsa-miR-181a-2-3p, hsa-miR-7977, hsa-miR-6866-3p, hsa-miR-6790-3p, hsa-miR-302a-5p, hsa-miR-585-3p, hsa-miR-3065-3p, hsa-miR-4698, hsa-miR-5009-3p, hsa-miR-4762-5p, hsa-let-7c-3p, hsa-miR-223-3p, hsa-miR-450b-3p,
hsa-miR-1468-3p, hsa-miR-4253, hsa-miR-3191-5p, hsa-miR-4288, hsa-miR-1193, hsa-miR-493-3p, hsa-miR-153-3p, hsa-miR-203a-3p, hsa-miR-139-5p, hsa-miR-5189-5p, hsa-miR-24-3p, hsa-miR-1227-3p, hsa-miR-6797-5p, hsa-miR-422a, hsa-miR-4638-3p, hsa-miR-548bb-5p, hsa-miR-342-3p, hsa-miR-1287-5p, hsa-miR-548d-5p, hsa-miR-3185, hsa-miR-5580-3p, hsa-miR-548an, hsa-miR-3166, hsa-miR-140-3p, hsa-miR-204-5p,
hsa-miR-181c-5p, hsa-miR-588, hsa-miR-6771-5p, hsa-miR-98-3p, hsa-miR-6867-3p, hsa-miR-6758-5p, hsa-miR-188-5p, hsa-miR-3187-5p, hsa-miR-6857-5p, hsa-miR-6729-3p, hsa-miR-6777-5p, hsa-miR-365a-5p, hsa-miR-196a-5p, hsa-miR-4761-3p, hsa-miR-5590-3p, hsa-miR-346, hsa-miR-520g-5p, hsa-miR-6072, hsa-miR-4525, hsa-miR-124-3p, hsa-miR-27a-3p, hsa-miR-6864-3p, hsa-miR-4632-3p, hsa-miR-483-3p, hsa-miR-5681a,
hsa-miR-3679-5p, hsa-miR-3972, hsa-miR-3150a-3p, hsa-miR-4707-5p, hsa-miR-6769a-5p, hsa-miR-196b-3p, hsa-miR-3178, hsa-let-7i-5p, hsa-miR-6130, hsa-miR-874-3p, hsa-miR-6832-5p, hsa-miR-489-3p, hsa-miR-887-5p, hsa-miR-532-3p, hsa-miR-323a-3p, hsa-miR-3162-3p, hsa-miR-3124-3p, hsa-miR-6734-5p, hsa-miR-599, hsa-miR-185-5p, hsa-miR-299-5p, hsa-miR-195-5p, hsa-miR-133a-5p, hsa-miR-130b-5p, hsa-miR-106b-3p,
hsa-miR-6825-5p, hsa-miR-362-3p, hsa-miR-3685, hsa-miR-6893-3p, hsa-miR-2113, hsa-miR-548aq-5p, hsa-miR-627-5p, hsa-miR-1266-3p, hsa-miR-627-3p, hsa-miR-423-3p, hsa-miR-3609, hsa-miR-631, hsa-miR-2117, hsa-miR-5589-5p, hsa-miR-4286, hsa-miR-3668, hsa-miR-4644, hsa-miR-6845-3p, hsa-miR-7157-5p, hsa-miR-6500-3p, hsa-miR-4725-5p, hsa-miR-215-5p, hsa-miR-4272, hsa-miR-3188, hsa-miR-100-5p,
hsa-miR-17-5p, hsa-miR-6883-3p, hsa-miR-1199-3p, hsa-miR-769-3p, hsa-miR-4292, hsa-miR-3689b-3p, hsa-miR-496, hsa-miR-1248, hsa-miR-4774-5p, hsa-miR-6880-5p, hsa-miR-889-3p, hsa-miR-624-5p, hsa-miR-19a-5p, hsa-miR-371b-5p, hsa-miR-524-5p, hsa-miR-29b-3p, hsa-miR-7845-5p, hsa-miR-337-3p, hsa-miR-1305, hsa-miR-4434, hsa-miR-6780a-3p, hsa-miR-378a-5p, hsa-miR-643, hsa-miR-504-3p, hsa-miR-548ad-5p,
hsa-miR-454-5p, hsa-miR-506-5p, hsa-miR-4772-3p, hsa-miR-92a-2-5p, hsa-miR-765, hsa-miR-214-3p, hsa-miR-548t-5p, hsa-miR-6840-3p, hsa-miR-4679, hsa-miR-6810-5p, hsa-miR-6512-3p, hsa-miR-924, hsa-miR-449c-5p, hsa-let-7f-2-3p, hsa-miR-629-3p, hsa-miR-4317, hsa-miR-6885-5p, hsa-miR-6742-5p, hsa-miR-4704-5p, hsa-miR-6834-5p, hsa-miR-4757-3p, hsa-miR-6781-5p, hsa-miR-4324, hsa-miR-27a-5p, hsa-miR-7-5p,
hsa-miR-513b-5p, hsa-miR-370-3p, hsa-miR-6760-3p, hsa-miR-6778-3p, hsa-miR-10a-5p, hsa-miR-424-5p, hsa-miR-3690, hsa-miR-6808-5p, hsa-miR-7114-5p, hsa-miR-5003-5p, hsa-miR-96-5p, hsa-miR-125b-5p, hsa-miR-6881-3p, hsa-miR-218-5p, hsa-miR-30c-2-3p, hsa-miR-7107-3p, hsa-miR-203b-3p, hsa-miR-1185-1-3p, hsa-miR-10b-5p, hsa-miR-613, hsa-miR-3164, hsa-miR-500b-5p, hsa-miR-652-3p, hsa-miR-4691-3p, hsa-miR-137-3p,
hsa-miR-6807-3p, hsa-miR-2054, hsa-miR-373-3p, hsa-miR-450a-1-3p, hsa-miR-6512-5p, hsa-miR-3658, hsa-miR-365a-3p, hsa-miR-7110-3p, hsa-miR-3622b-5p, hsa-miR-1228-3p, hsa-miR-548ak, hsa-miR-3199, hsa-miR-6795-5p, hsa-miR-519c-3p, hsa-miR-518c-3p, hsa-miR-873-3p, hsa-miR-302a-3p, hsa-miR-1914-3p, hsa-miR-3613-3p, hsa-miR-875-3p, hsa-miR-1183, hsa-miR-151b, hsa-miR-3941, hsa-miR-1288-5p, hsa-miR-6867-5p,
hsa-miR-548ar-5p, hsa-miR-1200, hsa-miR-6748-5p, hsa-miR-527, hsa-miR-508-3p, hsa-miR-5582-5p, hsa-miR-3140-3p, hsa-miR-6762-3p, hsa-miR-509-3-5p, hsa-miR-7106-5p, hsa-miR-4469, hsa-miR-192-3p, hsa-miR-211-5p, hsa-miR-6784-5p, hsa-miR-585-5p, hsa-miR-26b-5p, hsa-miR-543, hsa-miR-93-5p, hsa-miR-196a-3p, hsa-miR-5093, hsa-miR-548as-3p, hsa-miR-4753-3p, hsa-miR-1178-5p, hsa-miR-302e, hsa-miR-661,
hsa-miR-6509-3p, hsa-miR-34b-3p, hsa-miR-7109-5p, hsa-miR-106a-5p, hsa-miR-124-5p, hsa-miR-3975, hsa-miR-4639-5p, hsa-miR-3714, hsa-miR-370-5p, hsa-miR-217-5p, hsa-miR-520a-5p, hsa-miR-5089-3p, hsa-miR-451a, hsa-miR-6842-3p, hsa-miR-615-3p, hsa-miR-29c-3p, hsa-miR-4667-3p, hsa-miR-6852-5p, hsa-miR-5001-3p, hsa-miR-372-3p, hsa-miR-3913-5p, hsa-miR-8077, hsa-miR-128-1-5p, hsa-miR-6732-3p, hsa-miR-2276-3p,
hsa-miR-339-3p, hsa-miR-30e-3p, hsa-miR-142-5p, hsa-miR-378i, hsa-miR-4685-5p, hsa-miR-30c-1-3p, hsa-miR-5011-5p, hsa-miR-1304-5p, hsa-miR-30e-5p, hsa-miR-2110, hsa-miR-5690, hsa-miR-548bb-3p, hsa-miR-193b-3p, hsa-miR-205-5p, hsa-miR-4789-5p, hsa-miR-221-3p, hsa-miR-3125, hsa-miR-4467, hsa-miR-766-3p, hsa-miR-1277-5p, hsa-miR-548ae-3p, hsa-miR-544a, hsa-miR-4517, hsa-miR-4271, hsa-miR-4773,
hsa-miR-4645-5p, hsa-miR-4418, hsa-miR-4743-5p, hsa-miR-4777-5p, hsa-miR-6869-5p, hsa-miR-4778-3p, hsa-miR-2467-3p, hsa-miR-651-3p, hsa-miR-200a-5p, hsa-miR-6090, hsa-miR-181b-2-3p, hsa-miR-3201, hsa-miR-5699-3p, hsa-miR-4531, hsa-miR-20a-5p, hsa-miR-429, hsa-miR-665, hsa-miR-6764-3p, hsa-miR-548aw, hsa-miR-548ap-3p, hsa-miR-204-3p, hsa-miR-25-3p, hsa-miR-4516, hsa-miR-4310, hsa-miR-4423-5p,
hsa-miR-4420, hsa-miR-7161-5p, hsa-miR-3940-3p, hsa-miR-4505, hsa-miR-6780b-5p, hsa-miR-637, hsa-miR-548ab, hsa-miR-8083, hsa-miR-30d-5p, hsa-miR-181b-5p, hsa-miR-144-3p, hsa-miR-499b-3p, hsa-miR-3148, hsa-miR-7706, hsa-miR-5681b, hsa-miR-5187-5p, hsa-miR-497-5p, hsa-miR-520e-3p, hsa-miR-590-3p, hsa-miR-548ac, hsa-miR-5197-3p, hsa-miR-548ae-5p, hsa-miR-4735-5p, hsa-miR-211-3p, hsa-miR-4741,
hsa-miR-548av-3p, hsa-miR-3160-3p, hsa-miR-146b-5p, hsa-miR-4672, hsa-miR-522-5p, hsa-miR-4756-3p, hsa-miR-5693, hsa-miR-6851-5p, hsa-miR-548d-3p, hsa-miR-497-3p, hsa-miR-105-5p, hsa-miR-219a-5p, hsa-miR-455-5p, hsa-miR-363-3p, hsa-miR-520h, hsa-miR-3143, hsa-miR-6765-5p, hsa-miR-485-5p, hsa-miR-891a-5p, hsa-miR-28-5p, hsa-miR-654-3p, hsa-miR-6815-3p, hsa-miR-4261, hsa-miR-186-5p
